# GOBP_REGULATION_OF_PEPTIDYL_THREONINE_PHOSPHORYLATION

Organism: Mus musculus
Source: MSigDB 2026.2.Mm, GO biological process

regulation of peptidyl-threonine phosphorylation

Members (27):
- Adcy10 (adenylate cyclase 10)
- Cadm4 (cell adhesion molecule 4)
- Cemip (cell migration inducing protein, hyaluronan binding)
- Dmtn (dematin actin binding protein)
- Egf (epidermal growth factor)
- Grk2 (G protein-coupled receptor kinase 2)
- Gsk3a (glycogen synthase kinase 3 alpha)
- Gsk3b (glycogen synthase kinase 3 beta)
- Hnf1a (HNF1 homeobox A)
- Igtp (interferon gamma induced GTPase)
- Irgm1 (immunity-related GTPase family M member 1)
- Irgm2 (immunity-related GTPase family M member 2)
- Mapk1 (mitogen-activated protein kinase 1)
- Met (met proto-oncogene, receptor tyrosine kinase)
- Ogt (O-linked N-acetylglucosamine (GlcNAc) transferase (UDP-N-acetylglucosamine:polypeptide-N-acetylglucosaminyl transferase))
- Pard3 (par-3 family cell polarity regulator)
- Phip (pleckstrin homology domain interacting protein)
- Ppp1r15a (protein phosphatase 1, regulatory subunit 15A)
- Sirt2 (sirtuin 2)
- Stox1 (storkhead box 1)
- Trim6 (tripartite motif-containing 6)
- Trpc5 (transient receptor potential cation channel, subfamily C, member 5)
- Trpc6 (transient receptor potential cation channel, subfamily C, member 6)
- Ttc36 (tetratricopeptide repeat domain 36)
- Ube2k (ubiquitin-conjugating enzyme E2K)
- Wnk3 (WNK lysine deficient protein kinase 3)
- Wnt5a (WNT family member 5A)

Exact source: GO:0010799
